Gene list: LINC01033
Species: Homo sapiens
Database: Enrichr library lncHUB lncRNA Co-Expression
Set type: genes whose expression correlates most with the named gene across public RNA-seq samples
Resource: https://amp.pharm.mssm.edu/lnchub/

Genes (100):
- ACAP1 (ArfGAP with coiled-coil, ankyrin repeat and PH domains 1)
- ADA (adenosine deaminase)
- APOBEC3H (apolipoprotein B mRNA editing enzyme catalytic subunit 3H)
- BACC1 (BPTF associated chromatin complex component 1)
- BATF3 (basic leucine zipper ATF-like transcription factor 3)
- C12orf42 (chromosome 12 open reading frame 42)
- C1orf74 (chromosome 1 open reading frame 74)
- C4orf50 (chromosome 4 open reading frame 50)
- CALML3 (calmodulin like 3)
- CCDC28B (coiled-coil domain containing 28B)
- CCL19 (C-C motif chemokine ligand 19)
- CCL25 (C-C motif chemokine ligand 25)
- CCM2 (CCM2 scaffold protein)
- CD2 (CD2 molecule)
- CD247 (CD247 molecule)
- CD27 (CD27 molecule)
- CD3D (CD3 delta subunit of T-cell receptor complex)
- CD3E (CD3 epsilon subunit of T-cell receptor complex)
- CD40 (CD40 molecule)
- CD6 (CD6 molecule)
- CD7 (CD7 molecule)
- CD83 (CD83 molecule)
- CD8B (CD8 subunit beta)
- CD8B2 (CD8B family member 2)
- CENPM (centromere protein M)
- CHMP4A (charged multivesicular body protein 4A)
- CLEC1A (C-type lectin domain family 1 member A)
- CTSV (cathepsin V)
- DEF6 (DEF6 guanine nucleotide exchange factor)
- DEFA5 (defensin alpha 5)
- EBI3 (Epstein-Barr virus induced 3)
- FAM240C (family with sequence similarity 240 member C)
- FLT3LG (fms related receptor tyrosine kinase 3 ligand)
- FOXN1 (forkhead box N1)
- GCSAM (germinal center associated signaling and motility)
- GMFG (glia maturation factor gamma)
- GNGT2 (G protein subunit gamma transducin 2)
- GPSM3 (G protein signaling modulator 3)
- GRAP (GRB2 related adaptor protein)
- GUCY2F (guanylate cyclase 2F, retinal)
- GZMM (granzyme M)
- HCST (hematopoietic cell signal transducer)
- IFI27L2 (interferon alpha inducible protein 27 like 2)
- IKBKE (inhibitor of nuclear factor kappa B kinase subunit epsilon)
- IL21R (interleukin 21 receptor)
- IL40 (interleukin 40)
- KREMEN2 (kringle containing transmembrane protein 2)
- KRT32 (keratin 32)
- KRTAP19-8 (keratin associated protein 19-8)
- LAT (linker for activation of T cells)
- LCK (LCK proto-oncogene, Src family tyrosine kinase)
- LIMD2 (LIM domain containing 2)
- LTA (lymphotoxin alpha)
- LTB (lymphotoxin beta)
- MED27 (mediator complex subunit 27)
- MORC1 (MORC family CW-type zinc finger 1)
- MRPL52 (mitochondrial ribosomal protein L52)
- NECAP2 (NECAP endocytosis associated 2)
- NEURL2 (neuralized E3 ubiquitin protein ligase 2)
- NFKBIE (NFKB inhibitor epsilon)
- NUDT1 (nudix hydrolase 1)
- NUDT18 (nudix hydrolase 18)
- PITHD1 (PITH domain containing 1)
- POU2AF2 (POU class 2 homeobox associating factor 2)
- PSMB11 (proteasome subunit beta 11)
- PSMG3 (proteasome assembly chaperone 3)
- PSTPIP1 (proline-serine-threonine phosphatase interacting protein 1)
- PTCRA (pre T cell antigen receptor alpha)
- PTGIR (prostaglandin I2 receptor)
- PTPRCAP (protein tyrosine phosphatase receptor type C associated protein)
- PTTG2 (pituitary tumor-transforming 2)
- PVRIG (PVR related immunoglobulin domain containing)
- RELB (RELB proto-oncogene, NF-kB subunit)
- RHBDL1 (rhomboid like 1)
- RPS19BP1 (ribosomal protein S19 binding protein 1)
- SASH3 (SAM and SH3 domain containing 3)
- SEPTIN1 (septin 1)
- SH2D2A (SH2 domain containing 2A)
- SH2D7 (SH2 domain containing 7)
- SH3TC1 (SH3 domain and tetratricopeptide repeats 1)
- SIT1 (signaling threshold regulating transmembrane adaptor 1)
- SLAMF1 (signaling lymphocytic activation molecule family member 1)
- SLCO5A1 (solute carrier organic anion transporter family member 5A1)
- SOCS1 (suppressor of cytokine signaling 1)
- SPIB (Spi-B transcription factor)
- STAG3 (STAG3 cohesin complex component)
- SURF2 (surfeit 2)
- TBATA (thymus, brain and testes associated)
- TBC1D10C (TBC1 domain family member 10C)
- TBC1D22A (TBC1 domain family member 22A)
- TIPE2 (TNF alpha induced protein 8 like 2)
- TMEM131L (transmembrane 131 like)
- TMIGD2 (transmembrane and immunoglobulin domain containing 2)
- TNFRSF4 (TNF receptor superfamily member 4)
- TP53AIP1 (tumor protein p53 regulated apoptosis inducing protein 1)
- TRAF2 (TNF receptor associated factor 2)
- UBASH3A (ubiquitin associated and SH3 domain containing A)
- VAV1 (vav guanine nucleotide exchange factor 1)
- WAS (WASP actin nucleation promoting factor)
- ZAP70 (zeta chain of T cell receptor associated protein kinase 70)
